Organism: Xenopus laevis
Source: Alliance of Genome Resources disease annotations
Evidence codes: IEA electronic annotation

Associated genes (47):
- npy2r.S (neuropeptide Y receptor Y2 S homeolog): implicated via orthology, IEA based on NPY2R (Hsa)
- nppb.S (natriuretic peptide B S homeolog): marker via orthology, IEA based on NPPB (Hsa)
- ctnnbl1.S (catenin beta like 1 S homeolog): implicated via orthology, IEA based on CTNNBL1 (Hsa)
- bbs4.S (Bardet-Biedl syndrome 4 S homeolog): implicated via orthology, IEA based on BBS4 (Hsa)
- mc4r.S (melanocortin 4 receptor S homeolog): implicated via orthology, IEA based on MC4R (Hsa)
- ppargc1a.L (PPARG coactivator 1 alpha L homeolog): marker via orthology, IEA based on PPARGC1A (Hsa)
- hmgcr.S (3-hydroxy-3-methylglutaryl-CoA reductase S homeolog): marker via orthology, IEA based on HMGCR (Hsa)
- hif1a.L (hypoxia inducible factor 1 subunit alpha L homeolog): marker via orthology, IEA based on HIF1A (Hsa)
- cpe.S (carboxypeptidase E S homeolog): marker via orthology, IEA based on CPE (Hsa)
- cep19.L (centrosomal protein 19kDa L homeolog): implicated via orthology, IEA based on CEP19 (Hsa)
- cyp7a1.L (cytochrome P450 family 7 subfamily A member 1 L homeolog): marker via orthology, IEA based on CYP7A1 (Hsa)
- acss2.L (acyl-CoA synthetase short chain family member 2, gene 1 L homeolog): marker via orthology, IEA based on ACSS2 (Hsa)
- npy2r.L (neuropeptide Y receptor Y2 L homeolog): implicated via orthology, IEA based on NPY2R (Hsa)
- cck.S (cholecystokinin S homeolog): marker via orthology, IEA based on CCK (Hsa)
- mchr1.2.S (melanin-concentrating hormone receptor 1, gene 2 S homeolog): implicated via orthology, IEA based on MCHR1 (Hsa)
- scarb1.S (scavenger receptor class B member 1 S homeolog): marker via orthology, IEA based on SCARB1 (Hsa)
- acss2.2.L (acyl-CoA synthetase short-chain family member 2, gene 2 L homeolog): marker via orthology, IEA based on ACSS2 (Hsa)
- lpin1.S (lipin 1 S homeolog): marker via orthology, IEA based on LPIN1 (Hsa)
- ppara.S (peroxisome proliferator activated receptor alpha S homeolog): marker via orthology, IEA based on PPARA (Hsa)
- mchr1.2.L (melanin-concentrating hormone receptor 1, gene 2 L homeolog): implicated via orthology, IEA based on MCHR1 (Hsa)
- hmgcr.L (3-hydroxy-3-methylglutaryl-CoA reductase L homeolog): marker via orthology, IEA based on HMGCR (Hsa)
- lpin1.L (lipin 1 L homeolog): marker via orthology, IEA based on LPIN1 (Hsa)
- nppb.L (natriuretic peptide B L homeolog): marker via orthology, IEA based on NPPB (Hsa)
- cyp7a1.S (cytochrome P450 family 7 subfamily A member 1 S homeolog): marker via orthology, IEA based on CYP7A1 (Hsa)
- aqp7.L (aquaporin 7 L homeolog): marker via orthology, IEA based on AQP7 (Hsa)
- scarb1.L (scavenger receptor class B member 1 L homeolog): marker via orthology, IEA based on SCARB1 (Hsa)
- ctnnbl1.L (catenin beta like 1 L homeolog): implicated via orthology, IEA based on CTNNBL1 (Hsa)
- ppara.L (peroxisome proliferator activated receptor alpha L homeolog): marker via orthology, IEA based on PPARA (Hsa)
- mchr1.L (melanin concentrating hormone receptor 1 L homeolog): implicated via orthology, IEA based on MCHR1 (Hsa)
- ntrk2.S (neurotrophic receptor tyrosine kinase 2 S homeolog): implicated via orthology, IEA based on NTRK2 (Hsa)
- ppargc1a.S (PPARG coactivator 1 alpha S homeolog): marker via orthology, IEA based on PPARGC1A (Hsa)
- vldlr.S (very low density lipoprotein receptor S homeolog): marker via orthology, IEA based on VLDLR (Hsa)
- hif1a.S (hypoxia inducible factor 1 subunit alpha S homeolog): marker via orthology, IEA based on HIF1A (Hsa)
- apln.S (apelin S homeolog): marker via orthology, IEA based on APLN (Hsa)
- vldlr.L (very low density lipoprotein receptor L homeolog): marker via orthology, IEA based on VLDLR (Hsa)
- apob.S (apolipoprotein B S homeolog): marker via orthology, IEA based on APOB (Hsa)
- apob.L (apolipoprotein B L homeolog): marker via orthology, IEA based on APOB (Hsa)
- ntrk2.L (neurotrophic receptor tyrosine kinase 2 L homeolog): implicated via orthology, IEA based on NTRK2 (Hsa)
- npy2rl.S (neuropeptide Y receptor Y2 like S homeolog): implicated via orthology, IEA based on NPY2R (Hsa)
- cpe.L (carboxypeptidase E L homeolog): marker via orthology, IEA based on CPE (Hsa)
- mc4r.L (melanocortin 4 receptor L homeolog): implicated via orthology, IEA based on MC4R (Hsa)
- acss2.2.S (acyl-CoA synthetase short-chain family member 2, gene 2 S homeolog): marker via orthology, IEA based on ACSS2 (Hsa)
- cyp2k4.4.L (cytochrome P450 family 2 subfamily k member 4 gene 4 L homeolog): marker via orthology, IEA based on CYP2E1 (Hsa)
- mchr1.S (melanin concentrating hormone receptor 1 S homeolog): implicated via orthology, IEA based on MCHR1 (Hsa)
- cck.L (cholecystokinin L homeolog): marker via orthology, IEA based on CCK (Hsa)
- apln.L (apelin L homeolog): marker via orthology, IEA based on APLN (Hsa)
- aqp7.S (aquaporin 7 S homeolog): marker via orthology, IEA based on AQP7 (Hsa)

Further genes annotated to more specific terms (2):
lep.L, lep.S

Disease: morbid obesity
The condition of weighing two, three, or more times the ideal weight, so called because it is associated with many serious and life-threatening disorders. In the BODY MASS INDEX, morbid obesity is defined as having a BMI greater than 40.0 kg/m2.
Identifier: DOID:11981
Synonyms: morbid obesities; severe obesities; severe obesity
Parent terms: is a obesity
Child terms with annotated genes: congenital leptin deficiency (2)
